# epidermis morphogenesis

Organism: Xenopus laevis
Source: Gene Ontology annotations
Aspect: biological process
Evidence codes: IMP mutant phenotype

The process in which the anatomical structures of the epidermis are generated and organized. The epidermis is the outer epithelial layer of an animal, it may be a single layer that produces an extracellular material (e.g. the cuticle of arthropods) or a complex stratified squamous epithelium, as in the case of many vertebrate species.

Genes annotated directly (1):
- dsp.L (desmoplakin L homeolog): acts upstream of or within, IMP PMID:30935896

Identifier: GO:0048730
Parent terms: is a morphogenesis of an epithelium; part of epidermis development
